Organism: Mus musculus
Source: miEAA, GO Annotations indirect mature

microRNAs (21):
mmu-miR-1b-5p, mmu-miR-297a-5p, mmu-miR-297b-3p, mmu-miR-323-3p, mmu-miR-376c-3p, mmu-miR-466a-3p, mmu-miR-466b-3p, mmu-miR-466c-3p, mmu-miR-466d-3p, mmu-miR-466d-5p, mmu-miR-466e-3p, mmu-miR-466i-5p, mmu-miR-466k, mmu-miR-466m-3p, mmu-miR-466n-3p, mmu-miR-466o-3p, mmu-miR-466p-3p, mmu-miR-467g, mmu-miR-669f-3p, mmu-miR-669m-3p, mmu-miR-741-3p

microRNA set: isoleucyl-tRNA aminoacylation (GO:0006428)
